Set: STAT5A
Species: Mus musculus
Database: Enrichr library JASPAR PWM Mouse 2025
Set type: genes with a predicted binding motif of a transcription factor near the promoter
Resource: https://jaspar.elixir.no/

Genes (2498):
Trim50, Actmap, Cnot2, Igbp1, Kcnk6, Lifr, Pla2g3, Hoxa10, B4galnt1, Gpx8, Gga2, Armh3, Tmem59, Ccdc157, Gria1, Pdzd2, Cers6, Tacr1, Nsmf, Rtf2, Msh6, Cd300ld, Bst2, Dcx, Nxn,
Or56b1, Ift22, Mterf4, Stx2, Krtap3-3, Lars1, Rsph10b, Nek7, Atoh1, Lin28a, Phb1, Or10g9, Myo16, Adam32, OR7D4, Asxl1, Sec11c, Pou2af2, Arl5b, Tox2, Foxn3, Crot, Polr3e, Man2c1, Svs3a,
Il20, Rph3a, Cxcr4, Prm2, Atg12, Rrad, ZNF623, Pkd1l2, OR2AK2, Klhl28, Mapre3, ZNF248, Aifm2, Nfatc4, Gabrg1, Ccnt1, Cops4, Dmap1, Il2ra, Mrpl24, Dnajc16, Cisd3, Lpgat1, Slurp1, Ccm2l,
Mien1, OR5H15, Katnb1, Brix1, Sec61b, Cilp2, Angel2, Timm13, Vwa5a, Cdk19, Nipal2, Aldh1b1, Ivns1abp, Cxcl9, Adck1, Cd207, Cstf3, Pcdhga2, Rps2, Taar2, Aldh18a1, KIAA0825, Corin, Cdca3, Hnf4g,
Pdzd9, OR5K2, Nipsnap3a, Mmp27, Vps45, Ahrr, Chst4, Kcnn4, Ankrd53, Cdhr3, 6430548M08Rik, Serpina9, Dram2, Tbcel, Dppa3, Fsip2, Cd6, Bub1b, Il17f, Xkr9, Efcab14, Pnkd, Mageb2, Orc3, Phospho2,
Plekhs1, Cox5b, Exog, Trmu, Slc39a8, Cd226, Atp1a4, Dpcd, B3gnt4, Taf1b, Mitf, Irf2bp1, Pwwp2a, Pym1, Pycr2, Flt3l, Or51l1, Rgs18, SPATA31F1, Tesc, Or52m1, Lcn10, Phgdh, Prnp, Naaladl2,
Plp1, Cyp2e1, Tlr1, Ttc9b, Plgrkt, Rfc2, Atp6v0e, Timp3, OR2T5, Nrm, Vrk1, Tmem161a, Synrg, Gpr18, Hao2, Areg, Hmbs, Eef1akmt1, Slc68a1, Pde11a, Cd3e, Pitpnb, Ccdc93, Endou, Extl3,
Zfp598, Kcns2, Ppp6c, Nop58, Eng, Cdk16, Cfi, Creb3l4, Ano1, Mydgf, Adamts17, Sergef, LY6S, CES2, Wdr45b, Rbm5, Gnrh1, Gc, Alg8, Zic3, Gpr52, Adgrg6, Tigd4, Or5d14, Lrrc55,
Psma5, Spock3, Slitrk5, Gdi1, Hc, Apba3, Inka2, Atp6v0a1, Tenm4, Nobox, Zfp354b, Rph3al, Nup43, Metap2, Kdm6b, Arhgef2, Phyhd1, Sez6l, Npvf, Olfml1, Cish, Hemk2, Mrgprx1, Gale, Lrrc41,
Moxd1, Siglecl1, Snai2, Calml4, Tle2, Cbx5, Smlr1, Sh3gl1, Or52h1, Il17rb, Bcl11b, Dhrs2, Hscb, Npas1, Ttc4, Mrpl42, Arvcf, Fkbp7, Slc4a1ap, Tmem205, Sap30bp, Npc2, Efhb, Pxt1, Polh,
Ifna7, Lamtor3, Creb3l2, Scgb3a1, Spag8, Dhx32, Cask, Il6, Mdn1, Hcrtr1, Dek, Psma3, Gnao1, Thsd4, Lyn, Prxl2a, Ciita, Pcdha3, Or8b12, H2bc15, Psd4, Fchsd2, Nek6, Zswim9, Dnajc10,
Meioc, Ccm2, Olig2, Gpr39, OR4C6, Or14j1, Trim43b, Sox1, Mettl26, KRTAP4-5, Washc5, Dcun1d5, Cbr3, Cmbl, Ptgds, Usp5, Osgin2, Prkcsh, Pla2g4a, Dand5, Or2t1, Borcs6, Oxa1l, Myrf, Cyb5r1,
Cdh17, Gng5, Mageb6-ps, ZNF429, Sar1b, Gpbar1, Rpl35, Entpd4, Pofut3, LYZL2, Unc13d, Sec24a, OR51V1, Kiss1, Or2ag2, Pdzk1ip1, Tmx2, Fcgrt, Ghsr, Klhl42, Sycp3, Vps41, Zfp239, Fgd1, Lnx2,
Lpp, Dusp22, Dmtf1, Tbcb, Arhgap10, Ift56, Nkx2-6, Tmco5a, Zfp711, Or5ar1, Nfatc3, R3hcc1l, Fbp1, Cdkl3, Nop53, Tmem179b, Tctn3, Ccl11, Chaf1a, Ephb6, Mab21l3, Hkdc1, Rps7, Tgfbrap1, Mrpl54,
Gpkow, Thoc2, Kng1, Pcdhb5, Cyyr1, Eif4ebp1, Or5b3, Dlc1, Fam3d, OR14A2, Fcamr, Xpo5, Bzw1, Lrcol1, Rora, MS4A4E, Or2d3, Grxcr2, Hdac4, Srsf1, Dnaaf3, Mfap3l, Dcdc2a, Haus1, Trem1,
Pxmp2, Parp10, Ltbp4, Gata1, DEFB128, Syne4, Nppc, Large2, Il3, Cyp7a1, Polk, Slc51b, TIMM23B, Dlg5, Cd2ap, Pcdhb9, Phf11, Dennd4a, Csnk1g3, Or2w1, Artn, Ednra, Foxl2, Mrps18a, Smim26,
Lrrc61, Gbp4, Ckmt2, ZNF233, Mphosph8, Ociad2, Icam1, Abcb1b, Cadm1, Mx1, Edrf1, Prkch, Potefam1, Clec1b, Sypl2, Cd200r1, Nudt16, Klc3, Snx20, Lcmt2, Atp6v1g3, Psma6, Prss23, CCZ1B, RNASE7,
Nutm1, Vmo1, TCL1B, Scyl3, Bcl2a1a, Meak7, Dnajc13, Vps37b, Tmem39a, Phf8, Thra, Or10q1, Glipr1l1, Or51f1, Ldlr, Tex101, M6pr, Mroh7, Mcts1, Catsperg2, Dscam, Mogat2, Pom121l12, Dis3, Sema5a,
Itm2a, Ccr6, Fer1l5, Psme3ip1, Spag6, Slc26a7, Rhbdl3, Pipox, Crygb, TAS2R14, Prdx1, Mall, Lefty1, Spop, Tet1, Ocstamp, Cntn6, Prm3, DEFB4B, Nsmce4a, Il11ra1, Jkamp, Dock9, Oaz2, Zkscan14,
Slc26a3, Tfr2, VN1R5, Eny2, Gatm, EOLA2, Pnma5, Cldn25, Cnpy2, Ptpn3, Rtca, Calca, Hoxa7, Or5d18, Adgrl3, Tefm, Qprt, Ms4a2, Nid1, Pik3r4, Pex7, Cdkl5, Adam18, Vrk3, ADH1B,
Dram1, OPN1MW3, Sec23b, Grhl3, Rab42, Or10ad1, TAS2R10, Or1n1, Gcdh, Tph2, Lama4, Selenop, Sdhc, Plekhm3, Or6c68, Pcdhga12, CDY2A, Rrh, Dph3, Acaa1a, Coasy, Colq, Enpp2, Patl1, Erc2,
Trmo, Slc52a3, Prpf4b, Bbs4, Nsun5, Iba57, Arhgap9, Aurkc, Cpa4, OR8H3, Plscr1, Rangap1, Fbf1, Wdr83os, Glrx, Cycs, Cdc23, Cdc5l, Dapp1, Ccdc28b, CRIPTO3, Galnt5, Shld3, Sfmbt1, Rab36,
Miga2, Qpct, Dusp9, Enox1, Psmc2, Mmab, Gorab, Rnase1, Syne2, Fmr1, Garin4, Fbxl5, Cd40lg, DYNLT2, Hmgb4, Dync2i2, Gal3st3, Fancl, Dnmt3l, Zfp217, Fundc1, Pmel, Ipcef1, Cyfip2, Nfkbid,
Nrp1, Mmachc, OR10H2, Dnajc3, Cd69, Adh7, Slc4a9, Or52a5, Nisch, Zswim2, Exoc1, Gpm6b, Cnmd, Tmem43, Bcl6, Ap3s2, Or9g4, Acod1, Col4a6, Ccdc71, Rgn, Trex1, ZNF34, Rnf2, Proser3,
Alpk1, Sephs1, Elavl4, Epha6, DEFB132, Or56b2, Mmp7, Arid3a, Pex19, Rnf144b, Lrp12, Ccdc70, Psma2, Pnisr, Ankrd35, Megf10, Nox4, Csta1, Ldhal6b, Polr1d, B2m, Cdk5rap3, Steap3, Klf1, ZNF780A,
Poglut1, Or52b2, Sult2a1, CYP4F12, Ibsp, Hgd, Cyp19a1, Mmp13, H1f2, Becn2, Vhl, Slc61a1, Erh, Ffar3, Prox2, Cdk5, H2bc4, Akap9, Spi1, Cxcr2, Iglon5, Pmis2, Aifm1, Atp8b4, Ccnh,
Chgb, Gkn1, Ltbp3, Pdcd7, OR4C16, Gria2, A2m, Akr1b10, Fam3b, St6gal2, Rplp1, Hspa9, Otud1, Prrg2, Strip2, Ctsf, Tnfrsf11a, Urad, CHD9NB, Slc29a3, Hspb6, OR7E24, Nfib, Pcbd1, Sox4,
Psmb7, Wdr4, Vwc2, Hp1bp3, Gpr158, Gltpd2, Zbtb39, Eif3j1, Csf1r, Klk12, Cfb, Recql5, Garem1, CLDN34, VN1R4, Dad1, Cd276, Dhdds, Gpr108, Zswim4, Faap20, OR5K4, Or56a4, Ccdc87, Yipf6,
Mgat4d, Gabrr1, Wdr55, Cpsf4l, Serpinb6a, Ftsj3, Usp6nl, Or4c15, Scn10a, Csmd2, Pcdhb4, Selenot, Pi15, Smpd1, Snx16, Rad54l2, Cep295, Mns1, Srp72, Sft2d2, Sepsecs, Bhmt, Wls, Plk4, Kdm4c,
Clnk, Afm, Ppy, Cdc14a, Spink1, Fgf16, Dyrk2, Plac1, Cenpn, Acot9, Atg4a, Spmip5, Naa80, Nkx1-2, Col8a2, Cldn16, Ahsa1, Galr2, Tekt4, Strit1, Crkl, PWWP4, LCE7A, Wtap, Tada1,
Oprl1, Atp1b4, Tmem174, Ms4a18, Rrn3, Hectd1, Elob, C8b, OR5T3, Ero1b, GGTLC1, Aox1, TAAR8, Ifit2, Neurog3, Fbxl4, Gabrq, Tmc2, Frat1, Ccdc18, Socs3, Alox5ap, Nek10, Rhbdl1, Lyst,
Clk4, Atp1a2, Lrrc52, Acsm3, Snf8, Trp53rkb, Slc6a13, Snrpa, Mrpl40, Iho1, Atp6v0a4, Jak1, Plod3, Tln2, Ptbp2, Fbln7, Icos, Tmem45a, Or8d1, Commd4, Pias2, Ciz1, Uqcrh, Pigp, Ndufaf1,
Trim23, Dusp5, Brinp3, Slc4a5, Rexo4, Calr, Ripor1, Pcdha8, Slc30a2, Irf2, Elf5, Prima1, Zfr2, Magea10, Gpatch4, Or6c1, Ggps1, Adipoq, Sdhaf3, Prickle3, Cetn2, Gata2, Casq2, Entpd6, Med6,
Dcaf12, Lrig1, Hid1, Htr3a, Rimklb, Tars2, Tex19.1, CCL23, Rnft2, Tmco2, Tal1, Ager, Scn4b, Natd1, Ilkap, Ncmap, Klk10, Lsm7, Tex261, Dkk4, Frem3, Ston1, Dennd2b, Mcc, Aatf,
Gask1a, Rab3c, Peds1, Wars2, Gpr55, Pxdn, Spmip10, Lysmd3, Dynll1, Prl, Vangl2, Schip1, Zcchc7, Cldn17, Zmpste24, Mst1r, Mef2c, Ermard, Cc2d1a, Xkr8, Mpg, Ifih1, Cel, Map7, Or2y1,
ZNF383, Klhl24, Cfap97, Edn2, Ercc1, Qdpr, Bag1, Pcdha9, Cnep1r1, Or10z1, Ska2, Myadm, Nnmt, Otud6a, Arpc5, Irf3, Ferd3l, Aspm, MORC2, Litafd, Plpp6, Plekha5, Tlcd5, Smim30, Dmgdh,
Nusap1, Tmprss13, Gpn1, ATP5MGL, Fundc2, OR2A1, Hfe, Ttf2, N4bp2l2, Crisp3, Gtf3c3, Ccdc159, Srek1ip1, Slamf1, Or5b21, Or5k3, Gnb1l, Pigt, Inf2, Dnah12, ZNF747, Hmga1, Matn4, Erbb4, Ttll9,
Pi16, Nqo2, Rpgr, Bmal1, Tmem72, Anapc16, SSX4B, Cmc1, Efcab9, Sh2d1b1, Stn1, Prim1, Npr2, Tmem147, Zfp770, Or4f17, Or6c76, Rnase12, Nlrp12, Efcab3, Snorc, Cox15, Pakap, Rhobtb1, Rnase13,
Tex13b, Zp3, Kmt2d, Mdc1, Tmod3, Fbxw9, Ap2b1, LOC107987479, Tlk2, Adam20, Gtsf1, Csf2rb, Gsdmc, Homez, Atp13a4, H2al3, Kif5c, BTN3A1, Tifa, Grm5, Fmo4, Ncf2, Otud3, Mgarp, Mycn,
Mrgprg, Ptchd3, FCGR2C, Slc67a2, Or51g2, Xrcc4, Lhcgr, Gad1, Cbln2, Pdcl2, Asdurf, Crb2, Nsmce2, Elfn1, Zfp212, Rabggtb, Psmc6, Nicol1, Chst10, Gphb5, Ccdc169, Lamtor4, Dgkb, Eral1, Spmip11,
CCL21, Ppp2r5b, Crocc2, Mrpl32, Tecr, Pabpc4, Parg, Ipo8, Anxa11, H2bc13, Zfp148, Ctnnd2, Il10rb, Enpp3, Sirt4, Fam174a, FTL, Ccdc85b, Hoxb4, H4C15, CKMT1B, Nup35, Nfxl1, Ldoc1, Ercc5,
Cmc2, Sf3a1, Kcnk2, Psmd10, Mageb5, Dhx35, Zscan2, Dnajc2, Poglut2, Nupr1, Oosp2, Ppp1r27, Nbdy, ZNF454, Adam28, Gpm6a, Fam180a, Eif4a3, Tspan31, Mbd1, Entpd2, Tmem35b, Zfp426, Treml2, Nat10,
Usp44, Ntsr2, SERPINA3, Pon2, Slc6a1, Sbno1, OR2J2, Capn10, Tradd, Gstz1, Serpina10, Klkb1, Trim24, Ubd, Cstf2, Golt1a, Bglap, Cytip, Lypd3, Lrrc49, REG1B, Gemin6, Dedd, Wdhd1, Ca2,
Cd209a, Pum2, Rpe65, Pde4c, Cutc, Pla2g2a, Socs4, Rimbp2, Lrig3, Egfl7, Adam9, Spef2, Or5m11, Pak1ip1, Pdpk1, Ovca2, Prr15, Crb1, Pigm, Eml4, Spaca7, Clec10a, Dnajc5, Sumo2, Coq3,
Gls2, Izumo1, Mbnl1, Ovch2, P2ry14, CTAG1B, Cited4, Fbxl8, Guca2b, Diablo, Or4b1, Kcnmb3, Meis2, Zcchc10, Ppil3, Rxfp1, Rars2, Wac, Slc27a6, Or56a3, Capn6, Tnk1, Slc6a15, Il12a, Rasl11a,
Oxnad1, Mfap1a, Efcab10, Garin1b, Pard3, Snx8, Or2h1, SIAH1, Nlrp1a, Gpank1, KRTAP13-3, Prkcg, LOC112694756, Klhl21, Apod, Idua, Gabrp, ZNG1F, Tekt5, HCAR3, Tm6sf1, Smco2, Stk24, Aars2, Smc4,
Pabpc6, Plch1, Hvcn1, Fes, Elapor2, Nup214, Or8j3, Cp, Slc25a15, Tanc1, Masp2, Nprl3, Gdpd2, Slu7, Mtbp, Cd79b, Ucma, As3mt, Coro1a, Cd8a, Pmepa1, Pou3f3, Zkscan4, Tmcc3, Fer,
Mettl9, Slc38a9, Snapc5, Plekha3, Shroom2, Sh3tc2, Sir2l1, Mpst, Csrp1, Tank, Flad1, Ubxn6, Slc22a3, Vps53, Sp140, Psenen, Tfdp2, Dtna, Sdsl, Anxa10, Prickle2, Cxxc5, Kcnt2, Uchl3, Gadl1,
Parp1, Cnot6l, Or2b11, Glis2, Lag3, Atp2b4, Tacr3, KIAA1549L, Eepd1, G6pc3, Tulp2, Degs1, Pkd2l2, Riok3, Aldh9a1, Or52r1, Sars2, Tmt1a, Jph2, Praf2, Ikzf1, Atp5f1a, Ces4a, Map2k6, Ckap2,
Cdh8, Myo3b, Slc48a1, Uxt, Or51g1, Or6k3, Arl4d, Trh, ZNF724, Serpinb7, Abt1, Commd7, Tmem14a, Irgm1, Tmem273, Rsbn1, Tnfrsf1b, Rabep2, Dytn, Ogn, Gtf2h1, Zfp92, Ndufv3, Clec5a, Nlrx1,
Sv2b, Grep1, Osr1, Smpdl3a, Fam216b, Ccr1, Wdfy4, Ganc, KRTAP4-3, Ercc3, Maob, Spidr, Gzf1, Hcrt, H2ab2, Hrh2, Fhip1b, Rint1, Slc44a3, Ndel1, Kcnab1, Lrrc46, Hnf1a, Krtap4-1, Aoc1,
Scn3a, Sucnr1, H2bc14, Gps2, Rnaseh2c, Nxnl1, Or1n2, Tafa3, Nxf2, Scamp4, Mpeg1, Eif2d, Piwil4, Pcdhgb5, Cfap157, Plaat1, Magel2, Or8k3, Gata6, Krtap8-1, Mrps27, Sgce, Dhx34, PPP1R2B, Ttll1,
Rnf7, OR13H1, Gfi1b, Filip1, Cd3d, Bard1, Slbp, Pikfyve, Msmb, Stx19, Scpep1, Map3k8, Hace1, Fhod1, Hnrnpc, Taf6l, Gltp, Afap1, Bmp15, Zfp329, Gp2, Naga, Sptbn2, Zfp775, Dnal1,
Gsdma, Tnfaip1, Egr3, Ndp, HLA-DMB, Herc4, Perm1, Sbsn, Nelfb, REG1A, Rlig1, Rps19bp1, Tmem184c, Pabpc4l, Trmt112, Pcnx4, Tac4, Or11h4, H2bc11, Cald1, Lzts1, Ccdc59, Asic5, Nmral1, Scart1,
Dda1, Hsd17b1, Zfp202, Slitrk1, Cnbd2, Pter, Ctxnd1, Tmem61, Sgk3, F3, Saxo1, Akr1e1, Crym, RNASET2, Tsga13, Tmem74b, Klrb1, Riox1, Bco1, Cyp27b1, Chdh, Vta1, Klhl6, Ercc6, Or6c6,
Hook2, Idh1, Cacnb3, Mapt, Gtf2f2, Dclre1c, Tmem260, Armc8, Hsdl2, OR1A2, Adgrf5, Dcaf1, Tmprss11a, Cers1, Cryba4, Gemin2, Prok1, Nhsl1, Slc17a9, Hps5, Ccer2, Aadacl4, Cdc6, Cwc22, Zfp647,
Ugt1a6a, Ifnar2, Sptssb, Or8d2, Eno1, Ankrd37, Ensa, Dnah11, Zfp354a, TCP10L, A3galt2, Pkd1l3, Eif1ax, Wdr31, Marcks, Gstm2, Zfp42, Or10x1, Ubp1, Ch25h, Tacc1, Pfkfb2, Pde10a, Zup1, Tmem115,
Slc38a1, DEFB103B, Kdelr2, Ccdc71l, Atp13a3, Dhrs7, Gm527, S100a9, Acrv1, Or5d3, Acot1, Sstr4, Dennd11, Golga7, Timm10b, Zp2, Lrrn4, Tssc4, Cubn, Rpp40, Asz1, Fanci, Lmtk3, Rasal3, Lingo2,
Map3k6, Vipas39, Cebpd, Havcr1, Nif3l1, Tinagl1, Adgrg7, ZNF266, Smpd4, Cd46, Fpr2, Phyhip, Gbp6, Hsp90b1, Stam, Shprh, Lgals3, Cfp, Apoc2, Tgds, Fbxo16, Rrs1, Tmem86b, Coq8b, KRABD1,
Dimt1, Zfp740, Or5al1, Or4c12, Pinlyp, Epb41l3, Plscr5, Calu, Dok2, Glp2r, Pdk3, CYP2F1, Gpr34, Ubl7, Pcdh10, Hpgd, Glt8d2, Dclk1, Atp11c, Pot1a, Pus10, Arln, Pld2, Aldh1a3, Mpz,
Cyb561d1, Smim35, Brca2, Cldn9, Fgfr1op2, Kcna7, Slc9a4, H1f1, Rnf151, Mdh1, Sfi1, Tmem225, Pcdhb13, Zfp661, Qrfpr, Cdkn2a, Ndn, Ccdc191, Pkia, OR5P3, Sack1g, Txn2, Arhgef6, Gprin1, Cep15,
Cdca4, Cd48, Arhgef11, Sh2d2a, CALML5, Oxct1, Taf13, Rgs3, Atp13a1, Spon2, Mindy4, Tafa1, Snd1, Stc1, Adam17, Or6n2, CYP2A7, Ccl27a, Ndufa3, Ruvbl2, Slc27a1, Ufd1, Myh8, Saa4, Rnf43,
Cd96, Agps, Etv6, Kpna2, SERPINB3, Cabs1, Syce1l, Tmem82, Or4c11, Lipt1, Gimd1, Slc71a2, Ryr1, Nap1l3, Farsb, Gnat1, Slc15a2, Mipep, Psme2, Nwd2, Lhx4, Tmem209, Rpp38, Cep164, Stmnd1,
Adsl, Klf17, Srpx2, Pgap1, Pdia4, Taldo1, Ceacam20, Spam1, Clec9a, Ankrd16, ZNF317, ZNF395, MS4A6A, Trpm5, Cspp1, Scaf1, Fam50b, Pzp2, Tyw2, Tmem71, Zw10, Them5, Parl, Decr2, Or4l1,
Laptm5, Ccs, Trappc13, Nlrp4e, Camkv, Brip1, Klhl23, Impdh1, Dctn4, Sack1c, Zfp462, Gtf2e2, Nrip2, Or5an1, Ncaph, Trappc11, Or10a2, Mrpl53, Rpp25l, Tmc3, Cldnd2, Klk4, CLEC4C, Cd300lf, Or6s1,
Eci1, Mplkip, FAM236B, Klhl31, Iqcj, Styx, Homer3, Or6c2, Msantd5, Polr1h, Ccl2, Gys2, Nrsn1, Btbd18, Mppe1, ZNF878, Cdhr5, Spink8, Rab29, Antxrl, Kcp, Itga2b, Rap2c, Ahnak, Eci2,
Yars2, Ms4a5, Cbx3, Trpm3, Nanos2, Cep57l1, Klrc1, Gmpr2, Ttll7, Zfp24, Bpifa3, ZNF45, OR5P2, Rbm8a, Sall4, Tmem248, Cda, Cylc1, Wnt3, Adam29, Hyal2, Zkscan2, Pex16, Hint3, Lce1m,
Psmb6, Sap130, SUPT20HL2, Uggt1, LRRC37A2, HBA2, Klhdc9, Adcy8, Cfap70, Tmem87a, Neil3, Tyms, Smdt1, Ift43, H2ax, Rttn, Cox7a2, Gpr4, Clcn7, Cd81, Slc30a8, Ovol3, Skap1, Agtpbp1, Rab44,
Pcdha4, Zscan25, Kctd15, Cops8, Catsper1, Atg16l2, Sstr1, Mdfic, OR10AG1, Ap1s1, Tasl, Izumo2, Tas2r146-ps1, Utp15, Fkbpl, Spata1, Fignl1, Ptprg, Trp53, Cgrrf1, Pof1b, Rwdd4a, Utp23, Pcdhb12, Pycr1,
Rhebl1, Sass6, Sympk, Brms1l, Mccc2, Ncoa3, Or10a4, Cbr1, Serpina12, Chmp2b, Agr3, Senp6, Dnajc5g, Raet1e, Il1r1, Cpeb4, Trpv3, SERPINA1, Eno3, Clec2d, Ccr5, Teddm1a, PPP1R2C, Mmp2, Myef2,
Chic1, Mybpc3, Hsd3b1, Pla1a, Catsperz, Zyg11a, Ppp4r3c1, Nme9, Ddc, Gsg1l2, Mapk8ip1, Creb3l1, Ccdc34, Tnks2, Cfap95, Ttc21b, H2BC5, Ppa1, Erbb2, Klhdc7a, Wdr19, Tmub1, Il33, Aldoc, Coq8a,
Ppp1ca, Ogfr, OR14C36, Fkbp9, Sirpb1a, Ankar, Cpa5, Or4d10, Ly9, Col9a2, Scnn1b, Smim22, Enpp5, Rbm17, Pde6a, Mpped2, Ces1g, Loxhd1, Ccdc66, SPINK9, Tnfaip8l2, Nr1i3, SLCO1A2, Prmt5, Ppp1r21,
Rtl1, Fam20a, Specc1, C1ra, Prrc2c, Caln1, Slpi, ALPP, Mmp28, Oas1b, Niban1, Tmem167, Magohb, Pi4kb, Or51b6, Fbxw20, Adora2a, Foxg1, Tmem89, Pigh, Clpp, Cd36, Lhx8, Amer1, Dsc3,
Fabp2, Trub2, Ankef1, AQP12B, Naalad2, Ndufb11, Pcdha1, Hoxb1, Mthfd2l, Rmdn3, Bcl2l14, Rxfp4, Chia1, Ca10, ZNF384, Gapdh, Lsmem2, Mettl16, Rigi, Cars2, Tubgcp3, Tnfaip6, Rnase6, Kbtbd11, Mphosph10,
Slit3, Zfp639, Spats2, Zik1, Ect2l, Ccl8, GNG5B, B4galt6, Ascl4, Nxf3, Tmem270, Accsl, Tub, Tgm3, Hmx2, Ppp4c, Dusp28, Scg5, Tatdn3, Arl2bp, Apex2, Ctc1, Or9k2, Pemt, Hamp,
Itga11, Plekhg1, Dnajc1, Fam81a, Ehhadh, Gp1bb, FAM9B, Socs6, Gnptab, Glb1l3, Rnf32, Steap4, Bcl9, Btg4, Polrmt, Sesn1, Copz2, Pnpla6, Commd8, Kcnh8, Slc6a19, Cripto, Wdr24, Lair1, Terf2ip,
Cxcl14, Txnrd1, Fosb, Acsl6, Irf1, Ugt2a3, Rpusd4, Pax4, Ramp2, Tsacc, Chodl, OR4C46, Pex26, Tmem119, Misp3, Ogfrl1, Sec22a, Cacna2d3, Ucp3, Selenbp1, Mtfr2, Tmprss4, Cox14, C5ar2, Vdac2,
Wbp2nl, Or52e5, Itih4, Arid1a, Sf3b1, Sfxn4, Gabra6, Zfp1, Marchf1, Elovl1, Incenp, Gpnmb, Ptk6, Fam131c, Spag16, Cd19, Eif4e1b, Slc22a15, Tmem59l, OR5T2, Ccn6, Prps1l1, Grb10, Or9q1, Nudt7,
Cdh12, Wnt8a, Tm4sf19, Nxt2, 2510039O18Rik, Knl1, Ddx49, Fam50a, Tagap, Pgc, Hoxb2, Erln, SLC22A9, Dnajb7, Dcps, Zmynd10, Ttc28, Nrbf2, Zpld1, Dcstamp, Bbs1, Mrps5, Mrpl35, Syne1, OR8G5,
Mical2, OR4X2, Atg13, Il34, H2ap, Scimp, Ear3, Nsd3, Slc25a31, KHDC1L, Kars1, Lpo, Opn5, Elapor1, Tnfrsf19, Spint4, Dync2h1, Nalcn, PRR23B, Fam111a, Tmem232, Gzmb, Cimap2, Nmi, OR5F1,
Kif2c, Krt12, Defa6, Ptgdr, CYP2J2, Tchh, C4a, Ftcd, Bcap31, Klhl30, Serpinb8, Ankra2, Slc25a45, Got1l1, Tasp1, Ca13, Slc15a5, Efcab7, Adora2b, Xcl1, Hsd17b14, Cdh26, Pibf1, Hsd17b12, Pcdha11,
Tspan32, Ambra1, Prr14l, Psmc5, Trim15, Or52n5, Spast, Lrg1, Gdpd4, OR2T7, Pclo, Kcna4, Gtpbp3, Fbh1, SLC35E2B, Fstl5, Tubb4a, Or4e1, Slc2a4, Pafah2, Cntrl, Rspry1, Sf1, Bpnt1, Agxt,
Crygs, Spns1, Rasgrp4, Tex48, Tapbpl, Cct3, Otog, Mcm3, Mogat1, Naa35, Xiap, Cylc2, Lrriq1, Tex13d, Tsc22d4, Atp10a, Sh3d19, Map9, Cops3, Gstp1, TRIM6-TRIM34, Gprc6a, Cma1, Slc6a9, Ctsg,
Ube3d, Nudt11, Taar1, Hax1, Ccdc124, Mbd3l1, Fbxl12, Hsd3b7, Cc2d1b, Hsd17b4, Nlrp10, Or5m8, Ctr9, Dut, Acacb, Sigirr, Mss51, Unc93a, Akip1, Arhgap36, Tes, Gfral, Nectin4, Plac8l1, ZNF845,
Adgrf4, Pcdhb11, Timm8a1, Exoc6, Utrn, Tmed5, Togaram1, Stmn2, Aldob, Crebrf, Micu1, Or4c3, SPIN2B, OR7A17, Zfp3, Phpt1, Grina, DEFB105B, Chchd4, Hhipl1, Xxylt1, Klhdc4, Ranbp6, PRAMEF7, Znhit3,
Pcolce, Scamp5, Slc9c1, Thumpd2, Mog, Adat3, Pcp4l1, Pheta2, Ssmem1, Poll, Prkag1, ZNF286A, Mrpl34, Steap2, Slc8a1, Mlh3, Tmem69, Rtl8c, TGIF2LY, Ctso, Rec114, Cnot6, Cdca7, ZNF892, Exoc2,
Rpain, Rhbdd1, Galk1, Zc3h7b, Id2, B9d1, Clns1a, LOC124905743, C1s1, Kcna1, Ess2, OR8K5, Actg2, Actn3, Tpsb2, Cacng8, Slc4a2, Cbfb, Pctp, DYNLT1, Or10a3, Fam13a, Rec8, Pfkp, LILRB5,
Gbp2, Nhlrc1, CYP4F8, Dnaaf6, Abhd4, Cfap65, Clec4n, Hspb1, Cplx1, Pim2, Senp2, Fpgs, Mrpl33, Ppfia2, Unc13c, Arpp19, Timd4, Cib1, Pnpla3, Agk, Cept1, Prss2, Hoxd11, Cnga4, Entpd1,
Gpa33, LPA, Wdr74, Serpinb10, Mrpl30, Slc25a29, H2BW1, RBMY1D, Pgbd1, Gimap8, Or6x1, KIR2DL4, Gpr65, Trim5, Snap23, Txndc17, Psmd4, RIMBP3C, KRTAP10-11, Mitd1, Ccdc125, SULT1C4, Tango2, Ripply1, Abitram,
Akap6, Ing3, Usp48, Erbin, Nedd4l, Grb14, Slc28a2, Xrcc1, Pcdhga8, Klf14, Tmem204, Harbi1, YY1AP1, Nsdhl, Amtn, Mapre2, Nalf1, Med12, Ptn, Bmp6, C1qtnf3, Or2b6, Vwa5b2, Or3a1, Tti2,
Mybph, Omd, Fam167b, FAM90A19, Frmpd4, Col6a5, Cndp1, Pla2g4f, Hnrnpa2b1, Spata31g1, Ccn4, Fam181b, Rhoq, Rbm19, Odf2l, Klhl26, Tlcd3a, Nat8, Cfap210, Micu3, Ifrd2, Cntn2, Lipm, Kansl1, Blzf1,
Afap1l2, Sltm, Ptges2, Stx6, Pigg, Klf12, Gprc5b, Hoxb3, Klk1, Cnbp, Ivd, Alas2, Syt4, Nkg7, Atp6v0d1, Aph1b, Scg2, Esrp1, OR2AP1, Fbxl14, Serpina7, Tns1, Coq2, Gnl2, Osr2,
Nrl, Mybpc1, Ccdc178, Cst3, Polg2, Palm3, Ncapg, Alg13, Cpne2, Adamtsl2, Pdcl, Cope, Rbms2, Serpinb9, Peak1, Map4k2, Tnfsf8, Nhlh1, Or8b3, Slc24a1, Cnbd1, Catspere1, Sectm1b, Ttll10, Tmem220,
Dlec1, Lonrf3, Rhag, Polr2f, Wfdc12, Il22ra2, Ms4a12, Uspl1, Spty2d1, Samd13, Slc13a4, Ckm, Dpep2, Rdh14, Nedd8, Mrps34, CYP3A5, Mei4, Cfap221, Or1q1, Aipl1, OR5AC2, Nars2, SPDYE21, SERPINB1,
Hephl1, Actrt3, Vsig2, Aph1a, Twsg1, OR56B4, SIGLEC16, Cdc25b, Fem1c, Lrrn1, Tesmin, Fchsd1, Gstm1, Spata17, Srms, Nrbp1, Fam237b, Lrrc25, Jade1, Fcer1g, Or6c70, Syt12, TRIM22, Pgk2, Tceal6,
Soat2, Tcf20, TAS2R13, Rbmxl1, Klhdc8b, Rdh16, Gpr180, SLC60A2, Pmaip1, Usp32, Ramac, Tdo2, Mfsd2b, Hsbp1l1, Ugt1a7c, Ccn2, Ift20, Ccdc90b, Nox3, Cops2, Soat1, Thbs3, OR4A16, Tcp11l2, Cacna1f,
Tmem126b, Or4d11, Lypla1, ZNF510, Selplg, Als2cl, Grik5, Eif4a2, Usp9y, Slf1, Sppl2a, Stat5a, Mrpl39, OR7G1, Nphs2, Fzr1, Cacybp, Gata3, Alyref, Ift70b, Apmap, Crybg1, Impdh2, Parvg, Cntln,
Apol7a, Sppl2b, Ehmt2, Maml3, Plppr5, Ptrh2, Mamdc2, Gdpd1, Pla2g4d, Brf2, Tmem184b, Wdr20, Ca6, Or4d6, Taf7, Serinc4, Psmd3, Bola3, Sec61g, F9, Fanca, Fibp, Fan1, ZNF274, Ackr3,
Cstb, Wdpcp, Rnaseh1, Cd274, Trim54, Rab33b, Jpt2, Cyp2s1, Nodal, Prdx5, Or9i1, Zap70, Ccdc182, Baiap2, Nfilz, F13b, Etf1, Txnrd3, OR4C45, Slc25a23, Or10s1, SLFN12L, LGALS7B, Txlnb, Ccdc167,
Top6bl, Mep1b, Csn1s1, Smagp, Qrfp, Or51b4, Mindy1, Heatr3, Rundc1, Exosc4, Wnt16, OR7G2, Slc19a1, Myoc, Dlst, CST9L, Lmnb1, YAE1, Card6, Erich6b, Atp6v0e2, Noazfp, Tm4sf4
